Organism: Gallus gallus
Source: Gene Ontology annotations
Aspect: biological process
Evidence codes: IBA biological aspect of ancestor; IEA electronic annotation

Genes annotated directly (6):
- MAN2B2 (mannosidase alpha class 2B member 2): involved in, IEA
- NEU3 (neuraminidase 3): involved in, IBA; IEA
- NEU4 (sialidase 4): involved in, IBA; IEA
- CTBS (chitobiase): involved in, IBA
- NEU2 (neuraminidase 2): involved in, IBA; IEA
- MAN2C1 (mannosidase alpha class 2C member 1): involved in, IBA

Further genes annotated to more specific terms (1):
LCT

GO term: oligosaccharide catabolic process
The chemical reactions and pathways resulting in the breakdown of oligosaccharides, molecules with between two and (about) 20 monosaccharide residues connected by glycosidic linkages.
Identifier: GO:0009313
Synonyms: oligosaccharide breakdown; oligosaccharide catabolism; oligosaccharide degradation
Parent terms: is a oligosaccharide metabolic process; is a carbohydrate catabolic process
Child terms with annotated genes: disaccharide catabolic process (1)
